Organism: Mus musculus
Source: MSigDB 2026.2.Mm, BioCarta pathways

Members (21):
Akt1, Apc, Axin1, Ccnd1, Ctnnb1, Dvl1, Eif2ak2, Fzd1, Gja1, Gsk3b, Irak1, Lbp, Lef1, Myd88, Nfkb1, Pdpk1, Pik3ca, Pik3r1, Ppp2ca, Rela, Wnt1

Gene set: BIOCARTA_GSK3_PATHWAY
Inactivation of Gsk3 by AKT causes accumulation of b-catenin in Alveolar Macrophages. Lipopolysaccharide. One of the key actions of AKT is to block apoptosis. AKT phosphorylation of NF-kB promotes the survival and activation of macrophages responding to LPS. Another substrate of AKT is the protein kinase Gsk3-beta. AKT phosphorylates and deactivates Gsk3-beta. Non-phosphorylated Gsk3-beta is active and phosphorylates beta-catenin, leading to its degradation in the ubiquitin dependent proteosome pathway. Stimulation by LPS causes the accumulation of beta-catenin in the nucleus and the activation of genes in concert with the transcription factor LEF1. This pathway is probably not restricted to alveolar pathway, but leads to the activation of beta-catenin dependent genes by LPS in other cells as well. Other pathways regulate this pathway also, such as the modulation of PI3 kinase activity by ceramide, and the inhibition of Gsk3-beta activity by the Wnt/frizzled/disheveled (DSH) pathway.
